Gene set: Hamartomatous polyp
Species: Homo sapiens
Database: Enrichr library DisGeNET
Set type: genes associated with a disease
Resource: https://www.disgenet.org

Genes (12):
CTNNB1, STK11, LYPD1, TP53, MSH3, CDX2, MSH6, PTEN, MT-CO2, PTGS2, FOXO3, APC
